Organism: Homo sapiens
Source: Harmonizome dataset COMPARTMENTS Text-mining Protein Localization Evidence Scores
Set type: cellular component
Association: protein-cellular component associations from automated text-mining of biomedical literature
Measurement: association by text-mining

Genes (502):
CD4 HBE1 CCR5 IFNA1 KRAS RAF1 APOBEC3G RIGI TLR3 CXCL10 IRF3 TAT TNF MX1 CCL3 IFNA2 ERVW-1 IL2 CD38 CARTPT STAT1 TLR7 SH2D3A TP53 PPIA
RNASEL SH2D3C BST2 HLA-B MAVS DDX19B CCL5 PSIP1 HLA-A TRIM5 IRF7 ACOT1 BCKDHB DUT ISG20 EIF2S1 PRF1 IL6 IFNB1 CCL2 STAT2 TERT CCNT1 CD209 CSF2
ISG15 IL10 TLR9 IL7R SAMHD1 GYPC HLA-C OAS1 CUL5 IL1B CD79A PRKN ACKR1 CDK9 DICER1 EFNA5 GLB1 IFIT1 IFIT2 USP18 CXCR3 CD27 SOS1 CCR7 IFNL3
PML MYD88 ATM TNFSF10 FOXP3 CCL4 TICAM2 DAXX CXCL8 TLR2 CDA ICAM1 FASLG HCK CD40LG IRF1 HCFC1 HLA-E CD69 CD46 MRE11 CD81 CD3D IFITM3 NFKBIA
NTSR1 PDGFB AKT1 GZMB APOBEC3D GZMA CDK2 CXCR4 PPP1R15A SP100 CCL4L2 IL24 CCL13 UNG CCL4L1 CD86 FKBP9 IFNAR2 HBZ FKBP6 FKBP7 CASP3 FKBP3 CTLA4 CREB1
IFITM1 CD276 IL4 IFNA17 PTBP1 ACBD3 PVR TLR4 KIR3DL1 PCBP2 ATG5 CD40 PLP2 SRC ICAM3 IL18 FAM111A BEAN1 BECN1 TBK1 TLR8 AGO2 CXCL9 CD34 CD80
DDB1 GOT1 LCK JUN GSTA3 IL15 ATRIP GSTA2 GSTA4 IFNAR1 GSTA1 FKBP10 DHX58 FKBP5 XPO1 FKBP2 CDSN ILF3 CENPV SRSF1 ZCCHC7 CTRL IFNA21 KNTC1 IRF9
RNASEH2A IL1A CCR2 MMP11 SH3BP5 IFIT3 IDO1 PTGS2 CREBBP PPIG IL7 ALB KLRC1 TRIM22 SOCS3 GOT2 HSPA4 CD68 CCR3 C1QTNF12 POLR3GL COLQ ATAD2 NUCLEOLIN STAT3
IL17A IFNL2 CXADR IFI35 TSPO TRAF6 B3GAT1 GPR15 CXCR2 RAG2 KIR2DL2 ANKRD30A ZNF134 TBC1D22B TOR3A EEF1AKMT2 NXF1 ZNF17 ACE2 BAX EIF4G1 CLEC4M MOV10 CDKN1A MTOR
ELOC LIG4 TCF3 RELA PPBPP1 USH2A WARS1 TGFB1 IFI16 PASD1 RAD50 HSP90AA1 ZNF35 METTL9 TAX1BP1 LGALS4 STING1 PCNA TNFRSF1A RALA IL18BP EIF4EBP1 NECTIN1 PABPC1 RTRAF
PALS2 B2M MED11 TNFRSF14 SLC5A5 TRIM25 PTPN2 HSPA8 KLRD1 BATF CASP8 DDX6 G3BP1 CD83 RXRA IFNL1 HDAC1 LAMP1 ITGAM H2AX CCR6 ARPP21 IFIT1B SLPI CBLL1
TYK2 TSG101 CD19 CPSF1 FASN IL2RA AGFG1 CXCL1 KPNA2 NELFCD TNPO3 NFIC ERN1 RNF26 TOPBP1 BCL2L1 KPNA5 DEFB1 PELI1 MRPL1 FURIN LTA UNC93B1 NOS2 TMEM11
MIR223 CUL2 ATF5 RIPK1 NLRX1 SP1 JAK1 NFIA TRAF3 BIRC5 ELOB FKBP4 CHEK1 ACTG1 FKBP8 DNAH8 UBP1 UPRT CDKN2A IL12RB1 MDK TYMS COPS6 CDK1 RAB18
MGAM CD52 ZNF175 PDZK1IP1 LAMTOR5 CXCL2 ANP32B PILRA HNF1A CCL22 STN1 NCAM1 HNRNPM REXO2 SHE TRIM62 DNAJB1 DDX5 AP1M2 APOBEC3B CXCR5 IL22 AP2M1 PTPA PPP2R3C
ANXA5 HNRNPUL1 AGO1 KAT2B CCND3 TAOK3 LGALS9 LGALS7 APOBEC3H USP7 KIR3DL2 CAMKV LIG1 CCR1 CD74 EIF4E KHSRP IFNG FAIM NFIX PPP1CA PID1 TBC1D22A CD160 SCARB1
LIG3 SRY TOP2B PI4KB ABHD2 RETREG1 IL23A TNFRSF1B EIF2AK2 TRIM15 ATF6 AHCY C11orf40 TRIM56 CARD17P MANEA KLRK1 PRAMEF20 XBP1 EIF2AK4 REV3L PCBP1 DTYMK DDX3X RMND5A
PDE6D YY1 TIA1 ZCRB1 RPA2 NDRG3 CDK4 HNRNPC RAD51D TBX21 ATRX APOBEC3C ZBED1 NAIF1 MDM2 DDA1 PRMT6 FGL2 APOBEC4 CIITA BMAL1 SLC10A3 CCL21 MAP3K2 PAK2
CCL19 CLEC4C KLK10 RBPJ ZNF185 ADA NMT2 OASL PPIB ANOS1 MANEAL ZNF165 SQSTM1 TNK1 MED27 MX2 SFTPD CWC15 CCNB1 NUPR1 DNTT MAPK8 XPO5 DEFB4A HNRNPDL
HDAC9 PI4KA SIGLEC7 CASP7 PPP6R1 PDLIM7 ASCC3 EP400 CXXC5 MRAP F2 CCL8 TMC6 SAV1 DDX56 MKNK1 POLA1 HNRNPK IFNA8 DDX1 LILRB1 DCAF1 CR1 LSM1 CCL7
TRIM69 CD70 INS CD1D PDLIM5 PPP6R3 SZRD1 ZHX2 NRBP1 DCT CXCL12 PDCD1 NAGS S100A8 UBXN1 RP9 NFIB GPR183 NECTIN2 EGFR TLR10 CCND1 IL3 CISH CXCL11
MYBL2 REL

Gene list: host cell nuclear part
Any constituent part of a host cell's nucleus, a membrane-bounded organelle of eukaryotic cells in which chromosomes are housed and replicated. The host is the larger of the organisms involved in a symbiotic interaction. (Gene Ontology, GO_0044094)
